# PMC3948699-pone.0090885.s002.xlsx-coex PDX1-Gene PDX1

Organism: Homo sapiens
Source: Enrichr library Rummagene transcription factors
Set type: gene sets mined from supplementary tables of open-access papers
Resource: https://rummagene.com/

Genes (100):
NUTM2E, CCDC85A, SPATA21, SYNGAP1, CASR, NEU3, PTMS, PLEKHG5, CYP2A6, ISYNA1, SAP30L, ROCK1, APOBEC3D, SNCG, CYP2A13, SLC25A27, GJA3, RAB2A, CLN6, CTU2, GATA4, NYX, RPS6KA4, APOBEC3H, ESS2,
APOBEC3B, TAC4, SLC66A2, PDIA2, OTOP2, CELF3, GNAS, SEZ6L2, TFRC, TNXA, UBE2H, KLHL31, PDE3B, NDUFV1, GRM1, APOBEC3G, PERM1, B4GALNT4, SEMA7A, ZNF777, FBXO44, TBX1, GLP1R, NPAS1, FAM111A,
PACSIN1, KANK2, HLA-DOA, NR2E3, TNXB, HPS6, ARHGAP33, RCE1, TMEM37, CYP2D6, PDX1, KCNQ4, CARMIL3, ZFPM1, MORN1, NUTM2B, APOBEC3F, TNFRSF25, ATP2B2, RBM33, DSPP, HIC2, PYGO2, TMEM184A, MMP11,
NUTM2F, REXO1, HMCN2, SCNN1A, MYL10, ADGRB1, ARHGAP23, NUTM2A, GTPBP1, SLC11A1, NUTM2D, CYP2A7, NUTM2G, THAP3, PHPT1, LGR4, TBXA2R, TMEM151B, PLEKHN1, RARA, CYP2D7, TTC38, ATP2A2, MAP6D1, TMEM132A

Study: PMC3948699
